Gene list: GOBP_NEURON_PROJECTION_MAINTENANCE
Species: Mus musculus
Database: MSigDB 2026.2.Mm, GO biological process
Description: neuron projection maintenance
Exact source: GO:1990535

Members (17):
Dctn1, Abcd2, Ephb2, Atp1a3, Kifbp, Map1a, Nmnat1, Nmnat2, Abcd1, Prnp, Psen1, App, Adcy10, Ins2, Insr, Nmnat3, Ins1
